Eya2 (EYA transcriptional coactivator and phosphatase 2)
Mus musculus, TFLink, small- and large-scale evidence

Targets (1):
Mtor
